CMP cell, Stomach, Gastric Adenocarcinoma
Homo sapiens, CellMarker 2.0

Papers: Single-cell profiling of infiltrating B cells and tertiary lymphoid structures in the TME of gastric adenocarcinomas. Oncoimmunology 2021 (PMID 34513317)
Tissue: Stomach
Condition: Gastric Adenocarcinoma

Marker genes (1):
- TPSAB1 (tryptase alpha/beta 1): experiment (PMID 34513317)
